Set: signalosome
Organism: Homo sapiens
Source: Harmonizome dataset GeneRIF Biological Term Annotations
Set type: biological term
Association: gene-biological term associations from literature-supported statements describing functions of genes
Measurement: association by literature curation
A protein complex that catalyzes the deneddylation of proteins, including the cullin component of SCF ubiquitin E3 ligase; deneddylation increases the activity of cullin family ubiquitin ligases. The signalosome is involved in many regulatory process, including some which control development, in many species; also regulates photomorphogenesis in plants; in many species its subunits are highly similar to those of the proteasome. (Gene Ontology, GO_0008180)

Genes (57):
- ABCA1 (ATP binding cassette subfamily A member 1)
- ADRA1D (adrenoceptor alpha 1D)
- APC (APC regulator of Wnt signaling pathway)
- ARID3A (AT-rich interaction domain 3A)
- ARRB1 (arrestin beta 1)
- BCAR1 (BCAR1 scaffold protein, Cas family member)
- BCL10 (BCL10 immune signaling adaptor)
- BLNK (B cell linker)
- BTK (Bruton tyrosine kinase)
- BTRC (beta-transducin repeat containing E3 ubiquitin protein ligase)
- CAND1 (cullin associated and neddylation dissociated 1)
- CARD11 (caspase recruitment domain family member 11)
- CDC34 (cell division cycle 34, ubiquitin conjugating enzyme)
- CDKN1B (cyclin dependent kinase inhibitor 1B)
- CHUK (component of inhibitor of nuclear factor kappa B kinase complex)
- CNKSR1 (connector enhancer of kinase suppressor of Ras 1)
- COPS2 (COP9 signalosome subunit 2)
- COPS4 (COP9 signalosome subunit 4)
- COPS5 (COP9 signalosome subunit 5)
- COPS8 (COP9 signalosome subunit 8)
- CSNK2A1 (casein kinase 2 alpha 1)
- CTNNAL1 (catenin alpha like 1)
- CTNNB1 (catenin beta 1)
- CUL1 (cullin 1)
- DTNA (dystrobrevin alpha)
- EIF3A (eukaryotic translation initiation factor 3 subunit A)
- EIF3E (eukaryotic translation initiation factor 3 subunit E)
- GPS1 (G protein pathway suppressor 1)
- KSR1 (kinase suppressor of ras 1)
- LSP1 (lymphocyte specific protein 1)
- LYN (LYN proto-oncogene, Src family tyrosine kinase)
- MALT1 (MALT1 paracaspase)
- MAP3K14 (mitogen-activated protein kinase kinase kinase 14)
- MAP3K5 (mitogen-activated protein kinase kinase kinase 5)
- MAPK14 (mitogen-activated protein kinase 14)
- MAVS (mitochondrial antiviral signaling protein)
- MS4A1 (membrane spanning 4-domains A1)
- NEDD8 (NEDD8 ubiquitin like modifier)
- NFKB1 (nuclear factor kappa B subunit 1)
- NOTCH1 (notch receptor 1)
- PAG1 (phosphoprotein membrane anchor with glycosphingolipid microdomains 1)
- PDLIM2 (PDZ and LIM domain 2)
- PLCG2 (phospholipase C gamma 2)
- PRKCD (protein kinase C delta)
- PRKD1 (protein kinase D1)
- PTGS2 (prostaglandin-endoperoxide synthase 2)
- RAF1 (Raf-1 proto-oncogene, serine/threonine kinase)
- RXFP1 (relaxin family peptide receptor 1)
- SENP8 (SUMO peptidase family member, NEDD8 specific)
- SKP1 (S-phase kinase associated protein 1)
- SYK (spleen associated tyrosine kinase)
- THBS1 (thrombospondin 1)
- THEMIS (thymocyte selection associated)
- TOR1A (torsin family 1 member A)
- USP15 (ubiquitin specific peptidase 15)
- UXT (ubiquitously expressed prefoldin like chaperone)
- YWHAQ (tyrosine 3-monooxygenase/tryptophan 5-monooxygenase activation protein theta)
